Blood Coagulation Disorders
Homo sapiens, Harmonizome dataset CTD Gene-Disease Associations

Link: http://ctdbase.org/detail.go?type=disease&acc=MESH:D001778
Set type: disease
Association: gene-disease associations by manual literature curation
Measurement: association by literature curation

Genes (2876):
F10, HMOX1, SERPINC1, VKORC1, GNAQ, F2, GGCX, F5, COX4I1, UQCR11, ENPP1, ACO1, ECI1, DHX16, ME1, TMBIM1, SLC27A2, ECI2, ENPEP, ZDHHC23, ISYNA1, PTTG1IP, SPPL2A, ATP6V1A, SDHC,
PLG, SRM, TMEM97, ABCC4, PTPRF, MYCBP2, GPLD1, PSMA6, NAP1L1, ENC1, C1QBP, PSMD4, GGH, GRINA, DMAC2L, DEXI, NFX1, DECR1, VNN1, BMF, DNAJC3, SBSPON, PDCL3, AP2M1, NAA38,
RNF103, CMBL, OTC, PSMC3, MYADM, ALDH1A1, PROC, FDFT1, IGF1, RRAS2, EPCAM, FBP1, ABCC6, NR1I2, CTNNA1, PGRMC1, SURF4, COQ3, DCXR, EIF4A2, BLTP3B, ALKBH7, APOOL, ABCB1, PSMD1,
THNSL2, ABHD1, MYO1D, RPS14, LRP3, ABHD17A, DHRS7B, LCMT1, GTF2H5, BCL6B, NR3C1, TGFBI, SERPINF2, NDUFS5, PPDPF, ADTRP, ATP6V1F, HMGN1, CISD1, PSMB3, PAICS, JAK1, ACACA, CLCN4, NEU2,
EARS2, CSRP1, CPN1, HGD, ACOT4, PSMB1, MAP2K2, APCS, GSTT1, CASP3, ADH4, BTF3, MRPL2, KRT8, SLC39A8, CSNK2B, ST3GAL6, SLC6A6, IGFBP2, TMED7, TMEM123, FADS2, CADPS2, EIF4EBP1, APOA4,
ADAM15, ECHS1, CAT, PZP, UBE2N, RPL17, COPS4, PIGP, CEPT1, RNPS1, MRPL9, PYGL, ATP5F1E, BAAT, CDO1, SDC2, C2CD2, OSTC, CBR1, RPL3, PSMC1, RPN2, FMO1, HSDL2, SLC66A2,
NDUFV3, TNF, PDIA3, SFXN1, CAPRIN1, MRO, PON2, PCSK6, RPL23, HAO2, SHMT2, SUCLG1, CES2, CMPK1, PRPSAP1, IL6, PC, PEX19, ESD, PDIA6, GBE1, RPL13, HAL, PABPC4, KDR,
TXNL1, INHBE, H3-3B, PKLR, ARL6IP1, PCCB, RPS19, UGT1A1, YWHAG, WDR26, SRPRB, HSD17B4, TMBIM6, ANGPTL4, SSX2IP, SERPINA10, ADD1, EEF1G, CD36, DHCR24, MAN2B1, SLC23A1, ABHD14B, GAPDH, CLPP,
CCL2, TMCO1, HPS5, DHRS4, ABCC3, KDELR2, OGDH, ACADL, PSMC5, EHHADH, VEGFA, RPL11, JUN, GAMT, CA3, HTRA1, AKR7A3, CREM, ICAM1, ATP6AP2, SLC25A13, CEBPB, S1PR1, ERP29, RNASE4,
RPS20, RPL15, DPYD, SERPINA4, ATF5, PGAM1, TMED2, IMPA1, GPX4, CAV1, EGFR, UBA52, SLC25A3, OAF, ACOT12, LPL, ETS2, ALAS1, APOH, RIDA, NDRG2, TGIF1, CHP1, SYNJ2BP, C8B,
GULOP, ZWINT, ALDH2, LCAT, MMUT, PRDX2, AFM, ABCC2, PPARG, DBI, PCTP, ASL, GZMA, NIPAL2, CLPTM1L, NR1I3, TGFB1, HDC, RPS3A, SLC46A1, ULK2, COPG1, EIF4H, NAT8, GCHFR,
PTMS, S100A10, BNIP3, C4BPA, RPS18, LDLR, CA2, MYC, KRT18, TXN, RAMP2, GRPEL1, AKR1A1, RPL4, PLBD1, DCAF11, ASGR2, GPX1, PHYH, PLS3, PDLIM7, GJB1, AGTR1, HPRT1, CFLAR,
CFI, DPP4, NIT1, AKR7A2, IGFALS, TIMM21, AFP, ACO2, TCEA3, AGT, CYP2B6, SLC22A5, SERPINA1, SDHD, MASP2, ST6GAL1, ODC1, BCL2, GRB7, DUSP1, E2F1, PRELID3B, HBB, GADD45A, BACE1,
CTSB, GNAT1, HMGCS1, ALB, HTATIP2, CITED2, ID2, PRDX6, FDX2, UGT2B17, FDPS, SLC22A1, AK4, COL1A1, GTPBP2, RPL32, IL1B, NOS2, PGD, FOS, AMDHD2, ARHGEF3, CYP39A1, UFD1, CPQ,
PDK4, LOX, PCNA, CXCL8, PROS1, E2F8, ATF3, DACT1, RPS8, ETFDH, PIR, CYP1A1, ELMOD3, CUBN, RPS6, EGR1, HBEGF, ABCA1, IL1A, BBOX1, MEOX2, ARG1, ATP2A2, CCND1, ITIH4,
WEE1, LIPC, STMN1, SOD2, GTPBP1, PFKFB3, EPHX2, DSC2, CHDH, TLE2, C1S, CYP2E1, POU2F1, CDCA7, ANK3, ETFB, NAB2, BCL2L11, SH3GL3, PHKA2, PPARA, SERINC3, PIK3R3, NR1D1, APOE,
LSP1, SAT1, TLK2, KLF10, SHMT1, GPAT3, ASPA, NME2, PTGS2, RCL1, FOXQ1, TP53, SREBF1, AKT1, MTFR1, WWC1, NPHP4, ALPL, RAB31, CYP1A2, CHKA, ABCG5, PPP1R15B, PCK1, CDKN1A,
BACH1, KLF9, ABCG2, GCK, ENO1, BAX, HYAL1, RAD17, CMTM6, TRIB3, HSPA1A, CYP3A4, ENPP2, CHEK1, FAT1, BHLHE40, NINJ1, SLC27A3, SNTG2, VCAM1, TSC22D3, UGT1A6, SDF2L1, WIPI1, TF,
SLC16A2, DSG2, FABP2, CYP17A1, ITPR1, SOCS7, UCP2, PLTP, PTGS1, LZTFL1, GSTZ1, SLC25A4, FRMD6, GOT1, AIFM1, PHLDA1, ETHE1, SERPINE1, TENT5C, ALAS2, NR2F2, RELA, SLC16A1, FKBP5, ACACB,
RTN4, ACOT2, FAS, GSTP1, PHLDA2, BCAT2, PLPP2, SQLE, DGAT1, SLCO2B1, KLF13, NR0B2, HSPD1, HSPA4L, TRMU, ADCK5, MIF, FASTKD5, SERINC2, PCP4L1, CYP2C9, F7, TRAF5, KRT23, AACS,
RAB4A, HEBP2, PPP3CA, MCM7, FAAH, SNAPC5, ARHGEF9, CEBPD, SERPINA11, ADCK2, NRIP1, NREP, DBT, MAG, RAB30, FGF1, MAFF, ACOT1, ISG15, N4BP2L1, PHIP, GLUL, MVD, HSPB9, AP3S2,
FAM89A, B3GALNT2, CCNF, FUBP1, SQOR, C7, HSPB8, GPAM, EFNA1, SYNJ2, MAN2B2, ATG4B, RNF152, PLCXD1, GDF15, GPRASP3, NOS3, SPP1, MMP2, CYFIP2, RNASEH2A, PRKD3, KCNK1, RHOQ, GLS2,
IRF6, ASS1, SCD, VGF, PPAT, NNMT, NIFK, NQO1, HSD17B2, VEGFC, HSD17B11, RAPGEF4, TCF7L2, RRM2, TFRC, SLC22A7, GSR, SDS, SERPINA6, CDC25A, FOSL2, DUSP5, PABIR2, EPC2, RAB43,
LAPTM4B, AIMP2, MAPK3, CDKN1B, HSPB6, CYP3A5, PPP1R15A, GSTT2, SOCS2, SESN2, TGFB2, CEP70, G6PC3, COX6B2, BTBD2, PCSK4, GSTO1, CYP1B1, IFITM3, ECH1, MAP2K6, CX3CL1, CAV2, FLCN, FAM110C,
CCT3, TRAFD1, PRR16, GINS1, MFSD1, NUPR1, NFKB1, MMP13, ARL6IP5, SRGN, HSPB1, XBP1, KLF1, RCOR1, LYST, CNMD, POR, NBN, KCNN2, RETSAT, FGG, IGFBP1, TP53INP1, HGF, CYP26A1,
TTC23, ADCY1, ATP6V0A2, TTL, BICD2, ACTA2, ATF4, PCSK5, SPON2, BID, CPT1A, PEX11A, TPD52, CSRP3, EGF, APP, MXRA7, PDZRN3, CYP2U1, GRHL1, HSD3B2, CD44, PRMT1, BTG1, TIMP2,
FABP4, FKBP11, OGT, PLSCR1, G0S2, PLIN2, CSTF2, ECHDC3, SOX13, HMGCR, CDC6, ALDOA, TXNRD1, SQSTM1, ELF3, COL1A2, HSP90AA1, PDXK, DNAJB9, NR1H3, ABCB9, TCEAL9, REST, SLC30A10, MSMO1,
NOLC1, HPGD, THRA, AURKA, SMAD1, TFDP1, GDE1, WDR12, BCO1, IPO5, STRBP, WLS, ACIN1, SLC16A4, TPST1, PRODH2, HDHD3, TMEM98, ISOC1, PI4K2B, GCA, HSP90AB1, SULF2, UBE2I, DNAJB1,
INHBA, PLLP, DAPK2, ATOSA, CIDEA, HSPB3, MUM1, RUVBL2, UBE2T, PPARGC1B, HECA, KAT6B, SLC48A1, NFE2L2, USP22, F2R, MMP14, FOXJ3, FGFR1, BDNF, TMSB10, ASAH1, MT1A, FOSB, TBL1X,
TIFA, GPC4, PLEKHA5, STAT6, IFNG, DUSP10, MVP, IGFBP3, OAT, ABCC1, ABCB4, RND1, RGS8, PURA, TLCD1, FA2H, CDS1, DLST, RHBDF2, GPRC5C, PLEKHB1, TSPAN4, MXD1, NUCLEOLIN, SLC3A2,
IRF1, ALDH3A2, MYBL2, TYK2, AP1S2, TENM3, SLC44A1, TUSC3, TNFRSF14, PRKCA, S100A11, DDAH1, GPD2, SREBF2, GSTA3, CREBBP, IKBKG, MAPK4, MRAP, RAD51B, SCLY, GMDS, MMP16, RCN2, CORO2A,
CRIM1, DUSP16, SEC63, PIPOX, PPARD, SELP, GSK3B, CRP, CTNNB1, MAT2A, PIK3R1, LGALS3, CXCL1, STK16, RSPRY1, ENHO, DDX51, MAST3, LEP, MKI67, ADCY9, MYBBP1A, NDST1, MACROD1, CXCL2,
CALR, BLVRB, MMP1, ACAT1, HSPH1, NFKBIA, PSMD11, INPP1, TDRD7, LY6D, CDV3, MAPK1, CFTR, VCL, TNFSF11, RORA, AKAP12, TBX3, SLC2A5, APOA1, PON1, CENPT, BIRC5, CA1, NEURL2,
RAD51, CDC42EP3, TUBA1C, EFHD2, PKIB, BAIAP2L1, CAMK2G, PMM1, TFR2, G6PD, CHRNE, TGOLN2, BAD, GPX7, MYO5B, NES, RPSA, TNFRSF11B, MAPK8, APAF1, MET, GPX2, CYP4A11, ANXA2, RHOA,
PPIC, PXMP2, PRPS1, HEXA, HES5, CXXC5, STAT1, SELENOM, CYBA, XDH, EIF5, GATA4, ACSF3, CRABP1, SLC25A30, LYZ, PDE2A, EIF3C, UCK2, ERRFI1, GADD45B, POLD4, UBC, TACC1, MAPRE1,
MYBL1, CRYM, PTPRE, C6, ATG7, ACTG1, ASNS, TUBB, XIAP, HNRNPAB, NCEH1, TIPIN, TAF1D, MYO6, SRPX, RAB3D, KLHDC8A, ACAD10, TESK2, ZRANB1, PWWP3B, ANXA4, CCN1, TXNIP, CCNB1,
CCNB2, CCND3, PTPN3, PRKAR1A, H1-10, HOPX, PPP1R3B, EMP1, RAD50, PLCB1, PCK2, MMP7, UCP1, PLA2G12A, CMPK2, CCNH, MID1IP1, DDX21, WWTR1, NRTN, FAM107B, TNFRSF11A, TMEM108, SPATA2L, ARMC9,
INSC, SLC5A11, GRAMD1C, RB1, INSIG1, MME, AKT2, CDK4, FASN, JPT1, PFKFB1, SMARCA2, PPM1A, IGFBP4, ACAA2, CPT1B, FGL1, ALDOC, CDH1, BCL2L1, GAS6, NDRG1, ACY1, SULF1, FZD4,
ATP2A1, SDCBP, CACNA1A, HES6, PPP1CB, BLNK, EFNB1, TRIB2, CYCS, BHMT, EZR, LYPD6, TSTD1, RNF170, FCF1, CRYBG2, NUDT18, NAPSA, ATOH8, CXCL10, AREG, INMT, NSD2, SLC6A13, TP53I13,
SLC13A2, CALM1, CCNE1, F3, EEF1A1, MCM3, HADH, HNRNPA1, LIN7A, DDR1, RBBP8, CCS, FBP2, FZD1, RARRES1, DIS3, MFSD11, CYB5R2, MCM4, ARFGAP3, ABHD15, PMP22, GSDME, NR2F6, FSCN1,
SYK, HIVEP1, CYP2C8, CDKN2C, BAZ1A, BTG2, SLC7A5, SLC5A5, DNAJB4, GSTM3, LEPR, ACSS2, DSP, ABHD4, FADS3, NET1, PTPRK, CLDN7, ST3GAL1, GSTA2, PLD1, FST, MCM5, GPC2, GTF2H3,
SLC75A1, NMRAL1, AFMID, A1BG, PYROXD2, SYT13, PTGR1, ONECUT2, CCDC28B, REPS1, RELL1, ST8SIA3, HYI, SMC5, FABP5, PIM1, SYNE1, ACAA1, MAP4K4, TSHR, GPT2, CRIP1, TPM2, CDK7, GCLM,
TNFAIP6, CDKN2B, EPHX1, CYP7B1, SMPD1, DCT, IFI30, BASP1, HPN, EIF1, ACSL6, CDK2, ADPGK, FXR2, URI1, CUEDC2, RREB1, GDF11, MRPS2, PNO1, CDKN3, ERCC8, TMEM53, PAQR7, PLK1,
UNG, CCNT1, TMLHE, CLDN14, EDN1, SLC22A12, STAT5B, CSAD, MMP3, HIGD1A, HRK, DBN1, KIF22, RGL3, CAD, BCAR3, DAP, CDK5, HSF1, GHR, THRSP, FN1, MAPK14, GLDC, DCK,
NT5DC2, CHAF1B, MAP3K6, RBPMS, GSTA5, CYP24A1, MPO, RDH16, B4GALNT1, KIFC2, RAB5C, MAT2B, SOWAHC, PUM1, AGPAT5, SDSL, TCEAL1, TRMT61A, CAPN10, HPS3, SMAD2, NEFH, TSHB, HNF4A, DPYSL2,
EIF4G1, CXCL12, PALLD, COL12A1, PDLIM1, RAD23B, HES1, HMGB2, GSN, SLC1A2, ELOVL6, CP, CASP9, F8, ORM1, ENTPD5, SELENOP, CEP55, PTPRD, SORL1, CD86, MMP9, TCAP, TRIP6, FZD3,
DDIT3, VAV1, IGSF8, FAHD1, WBP1, RNF125, RHOD, SETD4, RBM38, NRDC, PRSS35, THRAP3, PKDCC, VPS41, RBM47, CBX2, GOT2, BAMBI, ANG, GAS1, MGP, LSS, CREB1, IFRD1, SLC4A4,
ZFP36L2, SELENOW, CASP8, NRP1, FGA, MCM2, SLC10A1, ATP8B2, HK3, PCDH17, APBA3, POLE4, TXNDC16, MPP1, VRK2, MYOM1, MARCHF2, UTP20, STK24, SH3BP4, HUNK, PPIF, SLC37A4, PHEX, KIF20B,
PSMC2, CSRP2, JUP, EIF2S1, EIF2AK3, GSS, MITF, H1-0, PA2G4, CDH2, BLOC1S6, EYA2, CELA2A, SOCS6, CHKB, DNAJC15, ERO1B, ZC3H13, SMYD2, IMPDH1, PLEKHH1, ATP6V0D1, SDAD1, CENPQ, PNRC2,
OSBPL8, SEPTIN6, BLMH, SAT2, PPM1K, HUS1, RXRA, CDKN1C, BTG3, TNFRSF21, LGALS3BP, ACKR3, NCAPH, PLK4, RHOB, TSC22D1, PRSS8, NRG1, MYO1B, BGLAP, ASF1B, TAGLN, SLC6A18, GALNS, CDYL,
APBB1IP, CEBPZ, DVL2, LRATD2, LHX6, MYL4, SUMF1, SLC25A45, L3MBTL3, PPP2R2D, CRTAP, ABI2, DYNC1LI2, SPSB4, MAPRE3, BCAP29, CKAP2, AHCY, FBLN1, PNPLA6, GNAS, GSTM2, SLC6A16, ADAMTS18, IGF2R,
PSMB8, ERCC4, PAWR, KYNU, FBXO5, SLC22A6, FGFR2, MLYCD, PHF1, GRPEL2, MTHFS, SNRNP25, DCUN1D4, PEX12, PAFAH2, HEYL, DENND2B, CNKSR3, GNG4, PDE8A, HIC1, AGFG1, SLC43A3, PLIN5, INHBC,
CMTM7, SH3PXD2A, GNPDA1, SMPD3, NR1H4, NUCB2, TIMP1, IL1R1, CDT1, SMOX, ABCD3, EGR2, DCX, GAB2, TRMT1, APBB1, FAM110B, MED13, TTC39A, DIXDC1, ROBO4, ADAMTS2, BBS9, CUL5, TRIP12,
EFNB3, OTUD7B, ECHDC2, UNC13B, PAK6, LYSMD2, DOK4, GADD45G, CASP7, SLC7A1, ALDH1B1, ACADVL, POSTN, AVPR1A, CDKN2A, RARB, SPARC, CCN2, PAPSS2, NFIA, JUNB, SLC66A3, PNPO, OS9, KLF3,
SPINT1, NELFE, MTAP, HEXIM1, NUP54, JUND, PEX3, PHLDB2, ADI1, MOXD1, RASSF5, B3GALNT1, PDILT, KRT17, NHERF1, SMAP2, TRIP13, IL18, PLAT, H2AX, TOP2A, BCL3, RELN, TNNI3, CXCL14,
GRIA3, RFC3, TFPI, CYP2C19, CLPX, ITPK1, AGPAT4, ERC2, KIF2A, ABLIM3, PSMD13, MECOM, IMPACT, MPP7, PDE7B, ERMP1, TINAGL1, RALGPS2, CARMIL1, ST6GALNAC2, ARRDC3, XRCC5, ATP7A, LIFR, RBL1,
LDHA, CYP2C18, PRKCSH, DNAJC5, ADSS2, BCL2L13, PPIH, FZD6, FZD8, SLC43A1, TOMM70, NR2C1, CLU, RRAGC, FAABTP, PLEKHA1, CDS2, CLIC5, CASP6, PRKCE, ABAT, CSF1R, PTGER3, TUBB6, S100A8,
CACFD1, ADIPOR2, ITGB1, CYB5R3, DAB2, HRAS, DBP, FABP7, SPC25, NPFFR2, FUNDC2, DNAI1, ARHGAP6, PPP1R17, RHBDF1, EPSTI1, DNASE1, CA8, CHTF18, HSD3B7, BOP1, ST3GAL4, FRK, MCL1, AGPS,
CHSY1, PRMT2, PTPRS, CDC20, EGLN3, FGF21, CYP3A7, FHL1, IFIT3, RARA, THBS1, ID3, ACSL4, MYH6, DUT, KCNH2, WNT5A, ALDH1A2, LPIN1, PIK3R2, MSH3, DOCK9, TOB2, CYBB, ARMCX3,
LGALS9, CRY2, LMO4, SOD1, GSTM4, PPARGC1A, WNT4, TGFA, ANXA5, MAFB, YWHAZ, CHUK, ADIPOQ, RGS16, HELLS, HLTF, FABP1, IRF2, DAO, SSBP1, PANK1, EEPD1, TMTC2, ITGB7, SH3BGRL,
PLCG2, PTPRZ1, PPP2R1B, WNT5B, CREB5, RUVBL1, ARRDC4, FLI1, FOXA3, CD200, SIX1, DNAJC9, ARL5B, CCNG1, SASH1, FAIM, USP3, PHF20L1, DIPK1C, FUZ, PRDX1, B3GNT9, KEAP1, MTHFD2, MGST3,
SPAG6, NT5E, IRF7, ACTA1, CAPN1, TSPAN9, GH1, ACSL1, GSTM1, FOLR1, SPTBN1, ALOX5AP, ASPM, RBM24, SH3GLB1, KRT4, PAFAH1B3, RETREG1, TRA2B, BNIP2, BAZ1B, EIF2B4, SYNPO, EHD4, PDIA5,
PALM2AKAP2, IRS1, ESR1, ZFAND2A, KPNA2, ALDH6A1, PRC1, KITLG, MAF, SFPQ, IGF2, TNFSF10, CYP4F2, SERPINA3, KIF3A, UBE3A, COL18A1, LRPAP1, ARHGAP26, MYCN, ACAT2, DMGDH, CLOCK, HAT1, GBP2,
QPCT, PTPN21, PKIA, EIF4EBP2, MAP3K4, MAGED2, EPS8L2, GCAT, FOXC1, HAO1, MGST1, CD74, NR2E1, ZFAND5, RTCB, ABCC12, HAUS6, RAB33A, NRSN1, PPIL6, COL3A1, LPIN3, CTSS, INTS12, ZNF276,
DDHD2, DCLK3, GCOM1, HIF1A, SELPLG, DNAAF4, E2F5, MC1R, COL14A1, LRP4, TUBA8, KCNK5, NPAS2, TKT, NEFM, CLEC2D, FXYD1, DCTPP1, FARSB, NDUFB2, FNBP1L, LGR5, COX15, ZDHHC2, SCG5,
ARHGAP5, MYB, SH3BP5, PIK3R5, PTER, FRMD4B, NPY, PSEN1, SDC4, BRCA1, STAT3, BAK1, XRCC4, NFATC4, ARPP19, MPZL1, ANK1, SFXN2, CDC45, DPP3, PAQR9, ARL4A, ACSM3, CDC27, TIMM17A,
KIF2C, MAOA, HSP90B1, BCL6, DIO1, GRIA1, NME1, PRKCZ, ALDH1L2, TFF2, SCN1A, DLX5, ENTPD2, F11, CDC14B, CAP2, AMD1, FBXO9, WNK1, TUFM, KLF11, USP1, CLMN, MAP7, DACT2,
NDUFA3, RBMX, TENT5A, AASS, NGFR, FADS1, BNIP3L, HERPUD1, NCF1, EXO5, FBXO34, ZZZ3, LMBR1L, SNX33, C1QTNF12, UGT3A1, TMEM150C, ARL10, PAQR6, FAM169A, TMEM9B, LINGO2, CCNA2, SGK1, RXRG,
ADAMTS1, NAB1, NMT2, BDH2, PIAS1, XPO1, DHRS9, ASGR1, FETUB, CAPNS1, PRICKLE1, KALRN, MLLT11, MCF2L, KLF12, STXBP1, TUBA1A, UGDH, CAPN2, TAT, CD9, CCND2, CD55, ABCC5, DNMT3B,
CBS, INA, LRP5, NUP153, F12, RUNX1T1, ABHD5, SULT1C2, CASK, DYRK2, CTPS1, YY1, HMGN3, CTNNAL1, EDEM1, GNL3, CLTB, PAK3, PNN, ABL1, PLPP3, SLC20A1, ACBD7, CTU2, IFT172,
DKK1, RNLS, ZFP64, LPAR2, MGMT, LRCH1, SERTAD3, SHROOM1, ZNF608, ALPK3, CPED1, RABGGTB, NTSR1, SCN1B, NECTIN3, HNRNPR, SLC6A12, UBQLN1, PSMA7, PFN1, CSTF3, UTRN, GCKR, NUDT4, TEF,
PAK2, CKS2, GATA3, ACTB, ABCB11, GPT, RHBG, ABLIM1, AADAT, CD53, TANK, COX17, MAP1LC3A, SLC12A3, KCTD12, STRA6, WDHD1, PPRC1, UBE2H, NUDT1, CABLES1, ADAMTS5, RRBP1, ARHGAP18, SLC41A2,
FGFR3, RBP1, GRN, NUSAP1, SCARB1, CD14, CDC42, VDAC1, PLEKHF1, CAMK2A, ACBD3, EXOSC2, KCNK15, GALE, ACTR3, SLC26A2, CDC7, TRMT44, RASL11B, TSLP, GNA12, TIMM10B, SPTLC2, SGK2, DHRS7,
FTCD, ARRDC2, CRYL1, SLC16A7, SLC67A1, MDP1, ARHGAP9, CAPSL, HOOK2, TRIT1, DDIT4, TRPM3, SREK1IP1, MARVELD2, HMGXB4, METTL8, ASB7, ZNRF2, BAG3, PRKAA1, SCNN1A, PDCD4, UCHL1, PSAT1, PTP4A1,
MSH2, MT-CO1, EHMT2, TFAP2C, NOP56, DDT, PPP2R2A, RRS1, SLC25A37, ALDH3A1, NFYB, PDGFC, COX6A2, CD52, GLB1, LSR, MAP3K5, SMO, MTHFD1L, RRAS, PKP2, ENPP3, PPM1B, CTSD, ATP1B1,
PTGES, SCNN1B, EIF2S2, GFRA2, ELOVL2, RIF1, CST6, ATP5F1D, APRT, DAXX, UBE2B, KLKB1, H4C16, LMO7, NPR1, ARHGEF7, VAV3, DKK3, PDCD5, SNX10, DNAJA1, TJP2, RCAN2, KRT19, TTLL11,
RNF183, MYL10, ADAMDEC1, CST7, CHCHD7, ARL6, CNKSR1, KCNK6, TNFRSF10B, TTC36, AKR1C1, YLPM1, ANKIB1, TRMT5, CCDC120, GSDMD, PIP4P2, LPAR4, TOMM40L, ADRA1B, SH3GL1, GET3, GPR27, HABP4, CPNE4,
ARHGAP8, MGLL, PHF13, FANCA, HCK, NFE2L1, TACSTD2, RORC, ABHD2, MMD, HPCAL1, IMPDH2, VAT1, EIF4B, SERPINB2, PHB1, VLDLR, KIF20A, DDC, ANXA3, GART, RIOK3, CDC34, HFE, PRIM2,
ATAD2, TRAF4, COTL1, PLAAT3, IMPA2, STK17B, DLC1, UGT1A3, ATP1A1, RABGGTA, ACHE, DTX3, TRAPPC4, ARL15, ZBED3, IGDCC3, KCTD9, CORO7, PLK2, CA12, ELMO3, CDX4, STXBP2, USP12, SLC4A8,
GARS1, CTNNBIP1, GBA2, PURG, ANKRD40, MAP2K5, TMEM70, PPP4R3A, PSMC6, DCBLD1, RAI2, ST13, ENPP4, COL7A1, HOXC4, POLR2H, GLI2, HNRNPDL, CYP4F8, PTPDC1, PSMB6, UNC5B, RIPK2, GNE, IFI44,
TFAP2A, AK3, RHOU, SP3, LGALS8, POLA2, UQCRC2, DDX17, EPAS1, FGB, CBL, DUSP8, PDE4B, GNA13, RPA2, TSC1, TWIST1, ZEB2, NTRK2, PTH1R, LRAT, AGRN, GPRC5A, SOX11, ARPC1B,
E2F3, ST3GAL5, ITPR3, CADM1, CEBPA, LIF, KLF4, AKR1B10, OGA, EIF3B, SLC25A5, YWHAH, TMEM68, MTHFSD, SS18L2, ACADS, CRIP2, DBF4, PER3, CYP26C1, SPSB1, NFIC, CCNJ, LRRFIP2, PSMF1,
ATF6B, TMEM205, HOXB4, MGA, COL9A1, STIM2, SALL2, HOGA1, SECISBP2L, ARHGAP28, OMA1, CCDC28A, UGGT1, TMC6, RSPH1, CHD3, ARHGEF19, NOL7, HPDL, IPO13, SIX3, TMEM144, MINDY2, SYT17, MTFP1,
ADRB2, HLA-B, SLC5A3, NFKBIE, GRK5, QSOX1, CHPT1, PBX1, TIMELESS, TM4SF1, CDA, ARHGDIB, NEDD4, APLP2, GM2A, PDGFRA, H2BC21, OCLN, NOX4, AGXT, DNAJA2, STOM, PDHA1, SLC4A1, ALDH5A1,
FBN2, KCNJ2, SLC25A28, GLB1L, NAALAD2, DHCR7, OTOR, ABCB7, NUFIP1, PPIG, APOC4, HGFAC, NDST2, SEZ6, MPDU1, DOCK5, THNSL1, HSCB, COQ4, SPATA6, TMEM64, EXTL1, HDAC11, CRYBG3, NDFIP1,
TCFL5, KAT5, PCDH8, DCTD, TNFSF15, KHDRBS3, TEX9, CSTF2T, MRC2, CHMP4C, AFF3, CPA5, MORC4, NDFIP2, REEP4, SLC44A3, ASPNAT, LMNA, MCM6, YWHAQ, AZIN1, TRIM2, SCT, GRB14, SLC13A3,
H19, IL1RAP, CHAF1A, ANKRD12, TAGLN2, CALCA, SLC40A1, ACADM, GGT1, NOTCH1, HSPE1, A2M, KYAT1, SLC23A2, BSG, GDA, PDPK1, VDAC2, RGS3, WFDC2, RAD51C, PSMA5, SPON1, RAC2, PRODH,
CHORDC1, MTSS1, PLEKHM1, GPR107, CRLF3, STAC3, PEX11B, KCNK12, ETNK2, TMOD4, ELAC2, NIT2, WWC2, DCAF5, METTL27, FBXL3, H3C8, TRAF6, CNOT6L, CYTL1, PARP16, SAV1, TANC2, RNF24, CDKL2,
COX5A, SNCAIP, ARL2BP, LEPROT, BDH1, SMYD5, GSAP, THEM4, SLC19A3, NAGLU, LOXL1, SETD7, SGTB, NUDT16L1, OSBPL5, LRRCC1, IDI1, TNFRSF12A, ANP32A, MBP, SLCO2A1, AURKB, TES, PAK1, ZBTB20,
HSD3B1, SLC2A3, SLC2A1, EPOR, SPDL1, DST, AXIN2, TPO, NOCT, CCT2, EIF4A1, LY6E, CCNE2, GFRA1, HSPA8, CASP12, SLC22A8, AQP3, PARP1, NR4A2, ACP6, GPR39, ROCK2, CDC42SE2, RPP25,
NPRL3, OSBPL7, GABBR2, RTCA, PPP4C, HDGFL3, CHST8, PSMB2, TPD52L1, USP18, ACOX2, SLC34A2, SLC25A25, SMC4, SLC27A1, TERF1, STRADA, NOL6, IVNS1ABP, SHROOM2, SPRY2, CNNM2, SYNGR2, RSF1, INF2,
RFC4, NEK7, CMTM8, CEP76, XPO7, MX2, PNRC1, SIRT7, CROT, SRSF4, KCNG1, CDK8, FAM171A1, RBM43, WBP1L, LAMA3, MGAT4B, WNT6, KLHL14, NKIRAS1, CTSL, CHCHD2, SWAP70, PAIP2, HAUS7,
BICC1, FIP1L1, RTKN2, SLC22A15, CTH, ACER3, BMP2, TPM1, DNAJB6, AIF1, YWHAB, OLFML3, CALD1, TNFAIP8, SORT1, ANGPT2, ZBTB16, NSDHL, GINS2, NAT2, FOXO3, SULT1A1, CCL22, ATP1A2, SLC2A2,
PTGIS, SLC7A2, PPL, PDE4DIP, TNFAIP2, POLD1, FER, RRP9, CARD9, RUNDC3A, TSPYL4, PCDH19, MAN1A1, FUT1, NLRP12, FILIP1, AP3S1, RRP15, ERC1, CA14, PRTG, NPY5R, MICALL2, PKP3, SERPINA12,
ARHGEF5, CPPED1, ACOT8, PEX1, HSPA5, SLC36A1, SAP30, CTSF, RFLNB, VNN3P, MRTO4, GNPNAT1, HYCC1, RAB25, LCOR, RSPO3, MRPL50, CDH6, NPNT, CCDC92, PACSIN3, NOB1, MAP1B, APOC1, GRB10,
BCLAF1, MTUS1, NQO2, TJP1, USP2, GJA1, ZNF235, G6PC1, ZNF296, ORM2, CAMK2D, PSMA1, TBXAS1, NR2F1, SHCBP1, RBBP4, GRB2, VIM, ZNF217, GTF2A2, NKG7, TUBB1, PRSS16, VCPIP1, HPS1,
FANCB, DNAJC19, ELF2, SIN3A, ADAM11, SLC13A4, NSUN2, XPR1, PRPF18, RAD52, USP53, FN3K, SCCPDH, PELI2, RDH5, SEC14L4, MANSC1, SETMAR, SGMS2, MAP3K2, IKZF2, RASSF7, RRP12, ADAT2, TRAF3IP2,
SUSD4, SIK2, RNF11, NOP16, HSPA12A, SLC8B1, PCSK9, GABBR1, PRKAA2, FASLG, CDCA2, TRADD, BARD1, DEPP1, IER2, CPS1, LUM, CDK6, ROCK1, COL2A1, TCP1, ITGB5, SNAI2, GRIA2, HADHB,
MYH10, COL5A2, ACTG2, AKAP9, PGF, RNF19A, GFRA3, HEMK1, TMEM116, TSPAN3, HECTD1, WDR19, NSL1, RND2, JPH3, STARD5, DCAKD, KCTD1, DBNDD2, ITGB1BP1, RAB2A, SNTB1, TRIM36, USP25, AFDN,
TOM1, TEX261, ADAP2, KLHL13, CHST11, SNAPC1, WDR5, TBC1D15, EVA1A, DDX60, LLGL2, ACVR2A, LDLRAD4, PDGFB, HACD4, ANKRD44, TP53INP2, ABCA7, HYCC2, PPP2R3A, ARSG, FMN2, TMEM63A, FYRD1, CLSTN2,
NXPH3, ARF5, PPIL3, SEMA3E, RAB38, DOK2, ASB9, RCAN3, HPX, MCAM, TGFBR2, FOXA2, SERPING1, PTCH1, PSMB9, PSMB4, RARG, HMGA2, RUNX2, PLA2G4A, CD40, CDC25C, DNAJA3, MEP1B, AVPR1B,
B9D1, SEC13, PLXNB1, NRAP, E2F4, DENND2D, COL27A1, MAPKAPK2, HAS2, ATR, INSIG2, PPP1R13B, RAPGEF5, ZFTRAF1, ZFPM2, PRUNE1, PRKG2, PRKRA, ATL1, LONP2, NDUFAF4, TGM1, ZFYVE16, C2CD2L, LCK,
LHX1, FERMT1, NDUFA9, FRMD8, WTAP, TNNT3, ARHGEF1, STAM2, PLVAP, TALDO1, CLDN6, MSRB2, PPM1H, STYX, UNC119, ADD3, CAPN7, OSBPL10, PCGF5, CRMP1, LRP11, S1PR5, MOB3B, TIMP3, PKM,
MDM2, IL33, FGFR4, TEK, HSD17B7, BMAL1, TFPI2, SLC6A8, GCLC, PRSS53, ITGA2, PNP, PLS1, HLA-G, TMEFF1, MFGE8, ATP6V0B, ZFP36L1, TPX2, QTMAN, SLC25A20, NOL3, BBC3, FKBP8, BEX4,
NAPEPLD, BRD4, ARHGAP45, B4GALT5, CDC73, SHF, BYSL, CTSA, NAA50, RICTOR, DCAF7, SEH1L, REC8, PNMT, GREM2, IRX1, GPAT2, GMPPA, IFT122, MRPL23, TTC9, LGI1, DPPA4, ACKR5, CA13,
LRRC59, NECAB1, SPSB2, PRRG4, RASAL2, NLN, HIVEP3, TRIP10, ASB12, VSTM2A, APEX1, ADM, SERPINE2, H1-2, MAP2K3, DLGAP5, ACTC1, NEDD4L, TAC1, GSTA1, MAFG, GLUD1, CRAT, PNPLA2, F2RL1,
DDX10, TRPM6, ANGPTL3, PML, MANBA, HLCS, ORC4, FBXO21, LYPLAL1, SPATA13, TPD52L2, LIN7B, MRPS12, RAB24, EBNA1BP2, PRMT7, DNM1, GUK1, DUSP6, YPEL3, SLC17A2, GJB6, CDC42EP5, SLC35F2, LRP6,
RASGRP2, SERINC5, NANS, FBXO31, SAR1B, MEIG1, DYRK3, STEAP2, PBX3, UBE2S, RIPOR2, NANOS1, SLC46A3, CLDN23, CABYR, SPAG4, SH3BP2, TRIM32, NAT8B, TGM2, NPPB, LRP1, LYN, HK1, GUCY1A1,
RRAD, ENO3, SC5D, SPTAN1, PHLDA3, POLE2, KLHL24, MCM10, ID1, NFIB, SLC6A20, SHB, MREG, ATE1, GAPDHS, PHLDB3, FGFR1OP2, FUT4, VPS13B, PLCL1, ATRNL1, NEDD8, XK, RHEBL1, FEM1C,
IDH3G, CENPW, RNF138, RRP1B, COPZ2, ZNF354A, VARS1, ANKRD17, GJB5, EPB41, ELMO1, AIG1, TRIM14, CCDC88A, KBTBD11, TNFSF13B, DEPDC7, HACD1, TLCD4, FMO4, SP110, TNNC2, LYPD1, OLFML1, ZKSCAN1,
SAXO6, RTN4IP1, UBE2V2, ABTB3, AK5, UBD, AGTR2, NR1D2, DNMT1, GPD1, BIK, SRXN1, CDCA3, ATP2B1, PPP1R3C, UPP1, PLCD4, EEF2KMT, HLA-E, EBI3, ASAH2, SPR, RNF6, TTLL7, VAMP4,
ASB13, DAPP1, CPEB1, NACC2, BEX1, SMPD2, BCL2L14, NTN4, KDSR, PCBP4, P2RY14, NUS1, GAR1, LHFPL2, PLXNC1, JPH1, SH3YL1, NUMB, EYA4, NDUFB3, STEAP3, SURF1, MID2, PCBD1, RCBTB2,
PRICKLE2, NETO2, ZMPSTE24, GPCPD1, TSPAN13, MND1, H1-3, CISH, ACOX1, SPTBN2, TRPM8, GLCE, UGT1A9, TANC1, TOX, BZW2, PANK3, EGR3, PDE5A, CIRBP, ALCAM, LAMC2, EXO1, INKA1, FCHSD1,
DYNLT5, ATAT1, SERHL2, RASSF1, UBE2QL1, UGT2A3, CAPN6, UBA5, GNS, EDNRB, EFNA5, SRSF7, IL1RN, LAMTOR2, DUSP9, PCSK1, FANCL, RSL1D1, POU3F1, GIT2, MTA1, USF2, ACOT9, FYB1, RNF144B,
FKBP14, SNCB, TMED3, NMT1, RGS12, ME2, CANX, ARPC4, RCC2, CELSR1, NCKAP1, NKTR, ARPP21, DNAJC1, SH3BGRL3, NUAK1, FNBP4, TM6SF1, UIMC1, POLD3, LAP3, BCO2, HIP1R, POLG2, BET1L,
MACIR
